Organism: Homo sapiens
Source: Enrichr library Rummagene kinases
Set type: gene sets mined from supplementary tables of open-access papers
Resource: https://rummagene.com/

Genes (343):
H3C13 EPCAM BCL2 PTCH1 PHOX2B GNAQ ETV6 RB1 PAK1 SRC RAD51B AURKA PDGFRB RAD54L CTCF GRIN2A MAX RPS6KA4 RAD51C LMO1 SMARCD1 PIK3CD FH ERBB3 BMPR1A
B2M MRE11 RICTOR H3C15 PIK3CB SMARCA4 RIT1 KEAP1 PRKN NCOR1 SMAD3 NF2 SMARCB1 MYCLP1 DIS3 PIM1 SH2D1A PPP2R1A AKT1 VHL HNF1A SDHD MED12 IL7R WT1
ABL1 MAPK1 MDM4 PTEN FGFR1 RAD50 NFE2L2 NOTCH3 ARID1B EIF1AY FOXP1 IRS1 TOP1 IDH1 GNA11 HRAS NTRK3 CCNE1 KDM6A SDHA H1-2 TGFBR1 EPHB1 RAF1 SOX9
GATA2 ERCC4 PIK3R2 FANCC FUBP1 CIC ERCC3 STAG2 SPOP TSC1 JAK2 CREBBP CBFB XPO1 CTNNB1 SOX17 ERCC5 IL10 SDHC MYCL TSC2 RPS6KB2 CASP8 ICOSLG EPHA5
FLCN E2F3 LATS1 BRCA1 DCUN1D1 TENT5C PIK3C3 ETV1 PAK5 DAXX CDK6 BCL2L1 HGF NOTCH1 MAP2K1 PIK3R1 DICER1 PRDM1 IRF4 CBL H3C14 TP53 FOXA1 ESR1 MEN1
TMEM127 MUTYH DNMT3A ATM TMPRSS2 APC BARD1 MDM2 TERT RPTOR SMAD2 ARID1A ERBB2 ARAF KDM5C MAP3K13 U2AF1 NOTCH2 PDGFRA AKT2 CSF1R MEF2B NF1 FGF19 ASXL2
FGFR4 RET FLT1 ERG NKX2-1 ATR AR NKX3-1 PTPRD GREM1 PMS1 STK40 MLH1 CTLA4 BCOR AURKB CHEK1 CCND2 COP1 REL SYK CDK12 PRKAR1A CDKN2B CARD11
PIK3CA JAK1 ARID2 PLK2 AXL MCL1 BLM NTRK2 GNAS PIK3CG BBC3 NOTCH4 CDK4 RAD51 XIAP GATA1 FGFR2 KRAS GSK3B CUL3 NSD1 BCL2L11 RHOA KLF4 BTK
LATS2 INPP4A MYCN RYBP DOT1L TRAF7 NTRK1 ABRAXAS1 MPL YES1 FAT1 SF3B1 EP300 KDR KDM5A SETD2 MET TGFBR2 RUNX1 IGF1R IRS2 CRLF2 TNFAIP3 RASA1 INPP4B
TP63 TBX3 AXIN2 FOXL2 PNRC1 KIT BORCS8-MEF2B PMAIP1 SMAD4 PDCD1 FANCA SUZ12 GATA3 SUFU MAP3K1 BRAF TET1 RARA RBM10 EZH2 IKZF1 TET2 CCND1 ARID5B JUN
PTPRT YAP1 BIRC8 IGF2 ASXL1 MSH2 RAC1 RNF43 EED ERCC2 FGF4 FGF3 ROS1 IDH2 RECQL4 ERBB4 INSR ALOX12B RAD52 SDHB PAX5 IFNGR1 PIK3C2G CDH1 EGFL7
CD79B CHEK2 CDK8 STK11 BCL6 POLE PALB2 MTOR BRD4 FBXW7 PTPRS EPHA3 SOCS1 VTCN1 NBN MDC1 BAP1 FLT4 SOX2 ATRX CCND3 H2BC5 FLT3 FGFR3 TNFRSF14
PIK3R3 SMO JAK3 BRCA2 MAP2K2 DNMT3B SDHAF2 AKT3 CDKN1A MAP2K4 NPM1 EGFR DDR2 CDC73 MSH6 ALK PMS2 BRIP1 CD274 SPEN CD276 RAD51D SHQ1 PDPK2P MYOD1
TSHR PDPK1 AMER1 CRKL DNMT1 CDKN2C EIF1AX PTPN11 MYD88 MITF IGF1 AXIN1 PARP1 CDKN1B PBRM1 CDKN2A IKBKE NRAS

Set: PMC6971072-41598 2020 57534 MOESM3 ESM.xlsx-MSK-341 genes-Gene Symbol SIK1
Study: PMC6971072
